Kdm5b (lysine demethylase 5B)
Mus musculus, TransmiR v3, ChIP-seq

Level 1: binding at a predicted promoter (13):
- mmu-mir-204
- mmu-mir-1843a
- mmu-mir-3084-2
- mmu-mir-690
- mmu-mir-6236
- mmu-mir-7b
- mmu-mir-6546
- mmu-mir-7669
- mmu-mir-124-2
- mmu-mir-7225
- mmu-mir-7015
- mmu-mir-383
- mmu-mir-101c

Level 2: binding at a promoter supported by high-throughput data (3):
mmu-mir-148a mmu-mir-3067 mmu-mir-8090
